Organism: Homo sapiens
Source: MSigDB 2026.2.Hs, Human Phenotype Ontology

Members (19):
- ABCD3 (ATP binding cassette subfamily D member 3)
- ALS2 (alsin Rho guanine nucleotide exchange factor ALS2)
- ATP13A2 (ATPase cation transporting 13A2)
- EDN1 (endothelin 1)
- FRAS1 (Fraser extracellular matrix complex subunit 1)
- GAA (alpha glucosidase)
- GIPC1 (GIPC PDZ domain containing family member 1)
- GNAI3 (G protein subunit alpha i3)
- LRP12 (LDL receptor related protein 12)
- MTPAP (mitochondrial poly(A) polymerase)
- NOTCH2NLC (notch 2 N-terminal like C)
- NUTM2B-AS1 (NUTM2B antisense RNA 1)
- PABPN1 (poly(A) binding protein nuclear 1)
- PLCB4 (phospholipase C beta 4)
- POLG (DNA polymerase gamma, catalytic subunit)
- RILPL1 (Rab interacting lysosomal protein like 1)
- SBF2 (SET binding factor 2)
- SH3TC2 (SH3 domain and tetratricopeptide repeats 2)
- TUBB4A (tubulin beta 4A class IVa)

Set: HP_MOVEMENT_ABNORMALITY_OF_THE_TONGUE
Movement abnormality of the tongue
Exact source: HP:0000182
